focal adhesion
Dictyostelium discoideum, Gene Ontology annotations

A cell-substrate junction that anchors the cell to the extracellular matrix and that forms a point of termination of actin filaments. In insects focal adhesion has also been referred to as hemi-adherens junction (HAJ).

Identifier: GO:0005925
Synonyms: connecting hemi-adherens junction; focal contact; HAJ; hemi-adherens junction
Parent terms: is a cell-substrate junction
Aspect: cellular component
Evidence codes: IBA biological aspect of ancestor; IDA direct assay; IEA electronic annotation

Genes annotated directly (4):
- DDB_G0288977 (IQGAP-related protein): located in, IDA PMID:39789437
- DDB_G0281499 (vinculin-related protein): is active in, IDA PMID:40498666; IBA
- paxB (hypothetical protein): is active in, IDA PMID:40498666 | located in, IDA PMID:16155255; IDA PMID:16900100; IEA
- talB (hypothetical protein): is active in, IDA PMID:40498666

Genes annotated directly: is active in, IBA (4):
vinA, fip-2, fip-1, DDB_G0290921
